GO term: phosphatidylinositol phosphate binding
Species: Aspergillus nidulans FGSC A4
Database: Gene Ontology annotations
Description: Binding to phosphatidylinositol phosphate.
Identifier: GO:1901981
Parent terms: is a phospholipid binding
Child terms with annotated genes: phosphatidylinositol-4,5-bisphosphate binding (9); phosphatidylinositol-3-phosphate binding (10); phosphatidylinositol-4-phosphate binding (1); phosphatidylinositol-3,5-bisphosphate binding (4)
Aspect: molecular function
Evidence codes: IBA biological aspect of ancestor

Genes annotated directly (1):
- ANIA_02756 (protein slaB): enables, IBA

Further genes annotated to more specific terms (22):
ANIA_02224 ANIA_00861 exo70 snx41 vps27 atg18 ANIA_05224 pfy1 sho1 ANIA_07037 ANIA_10594 rcoA ANIA_01093 ANIA_00837 ANIA_05705 mvp1 ANIA_01462 ANIA_00462 hsv2 uncA atg2 ANIA_06304
